# FGFR3 ligand binding and activation

Organism: Homo sapiens
Source: Harmonizome dataset Reactome Pathways 2024
Set type: pathway
Association: protein-pathway associations from curated pathways
Measurement: association by literature curation

Genes (13):
FGF1 FGF16 FGF17 FGF18 FGF2 FGF20 FGF23 FGF4 FGF5 FGF8 FGF9 FGFR3 GALNT3

Link: https://reactome.org/PathwayBrowser/#/R-HSA-190239
